Gene list: MOT1
Organism: Saccharomyces cerevisiae
Source: YeastEnrichr library PPI Hubs BioGRID 2018
Set type: interaction partners of the named gene

Genes (125):
- SPT10 (Spt10p)
- ABF2 (DNA-binding protein ABF2)
- ORC1 (origin recognition complex subunit 1)
- RPS4A (40S ribosomal protein eS4 RPS4A)
- MSN2 (stress-responsive transcriptional activator MSN2)
- SPT15 (TATA-binding protein)
- SDS3 (Sds3p)
- DPB4 (DNA polymerase epsilon noncatalytic subunit)
- CTI6 (Cti6p)
- SPT20 (Spt20p)
- MED6 (mediator complex subunit MED6)
- CDC25 (Ras family guanine nucleotide exchange factor CDC25)
- SUS1 (Sus1p)
- SPT16 (chromatin-remodeling protein SPT16)
- HHT2 (histone H3)
- HTL1 (Htl1p)
- HHT1 (histone H3)
- SBP1 (Sbp1p)
- GAL11 (Gal11p)
- ARP7 (Arp7p)
- RSC30 (Rsc30p)
- PHO23 (Pho23p)
- TAF12 (Taf12p)
- HIR2 (Hir2p)
- ARP4 (Arp4p)
- TAF5 (chromatin modification protein)
- LSM1 (Lsm1p)
- POB3 (FACT complex subunit POB3)
- NFI1 (SUMO ligase NFI1)
- SFH1 (Sfh1p)
- RSC4 (Rsc4p)
- HHF2 (histone H4)
- YEF3 (translation elongation factor EF-3)
- LTP1 (tyrosine protein phosphatase LTP1)
- RPS3 (40S ribosomal protein uS3 RPS3)
- RPN12 (proteasome regulatory particle lid subunit RPN12)
- ADH1 (alcohol dehydrogenase ADH1)
- SLX5 (SUMO-targeted ubiquitin ligase complex subunit SLX5)
- HEK2 (Hek2p)
- PAT1 (deadenylation-dependent mRNA-decapping factor PAT1)
- DSN1 (MIND complex subunit DSN1)
- HTA1 (histone H2A)
- MOT1 (DNA-binding ATPase)
- HFI1 (Hfi1p)
- GCN5 (histone acetyltransferase GCN5)
- YGR130C (uncharacterized protein)
- MED11 (Med11p)
- DHH1 (DExD/H-box ATP-dependent RNA helicase DHH1)
- RSC8 (Rsc8p)
- CCR4 (CCR4-NOT core exoribonuclease subunit CCR4)
- HTB2 (histone H2B)
- PDC1 (indolepyruvate decarboxylase 1)
- BFR1 (Bfr1p)
- ITC1 (Itc1p)
- SPT3 (transcriptional regulator SPT3)
- LDB7 (Ldb7p)
- VPS1 (dynamin-like GTPase VPS1)
- SIZ1 (SUMO ligase SIZ1)
- MED4 (Med4p)
- REB1 (DNA-binding protein REB1)
- RFA3 (Rfa3p)
- ARP5 (actin-related protein ARP5)
- YTA7 (chromatin segregase YTA7)
- RCO1 (Rco1p)
- RVB2 (RuvB family ATP-dependent DNA helicase reptin)
- DEP1 (Rpd3L histone deacetylase complex subunit DEP1)
- CBC2 (nuclear cap-binding protein subunit CBC2)
- GCN1 (Gcn1p)
- ARP9 (Arp9p)
- EPL1 (Epl1p)
- HHF1 (histone H4)
- RPP0 (60S ribosomal protein uL10 RPP0)
- TRA1 (histone acetyltransferase TRA1)
- RSC6 (Rsc6p)
- RFX1 (Rfx1p)
- SGF11 (SAGA histone acetyltransferase complex subunit SGF11)
- ESA1 (NuA4 histone acetyltransferase complex catalytic subunit ESA1)
- NHP6B (high-mobility group nucleosome-binding protein)
- IOC2 (Ioc2p)
- HTA2 (histone H2A)
- NCB2 (negative cofactor 2 transcription regulator complex subunit NCB2)
- SGF73 (deubiquitination module subunit SGF73)
- PGD1 (Pgd1p)
- STB4 (Stb4p)
- RPN6 (proteasome regulatory particle lid subunit RPN6)
- SRB5 (Srb5p)
- ADA2 (chromatin-binding transcription regulator ADA2)
- ULS1 (translocase ULS1)
- HMO1 (Hmo1p)
- TAF14 (TATA-binding protein-associated factor TAF14)
- TAF6 (TATA-binding protein-associated factor TAF6)
- SFP1 (zinc-coordinating transcription factor SFP1)
- UME1 (Ume1p)
- RSC58 (Rsc58p)
- UBP8 (ubiquitin-specific protease UBP8)
- INO80 (chromatin-remodeling ATPase INO80)
- RPO21 (DNA-directed RNA polymerase II core subunit RPO21)
- NPL6 (Npl6p)
- NGG1 (histone acetyltransferase NGG1)
- SPT7 (SAGA histone acetyltransferase complex subunit SPT7)
- IOC3 (Ioc3p)
- EAF3 (Eaf3p)
- RXT3 (Rxt3p)
- PUF3 (mRNA-binding protein PUF3)
- STB1 (Stb1p)
- STH1 (RSC chromatin remodeling complex ATPase subunit STH1)
- SPT8 (SAGA complex subunit SPT8)
- CHD1 (chromatin-remodeling ATPase CHD1)
- SUA7 (transcription factor SUA7)
- RVB1 (RuvB family ATP-dependent DNA helicase pontin)
- ISW1 (chromatin-remodeling ATPase ISW1)
- RSC3 (Rsc3p)
- HTB1 (histone H2B)
- BUR6 (negative cofactor 2 transcription regulator complex subunit BUR6)
- CMR1 (Cmr1p)
- IOC4 (Ioc4p)
- RPD3 (histone deacetylase RPD3)
- ISW2 (DNA translocase)
- ARP8 (Arp8p)
- PUF2 (Puf2p)
- TAF9 (chromatin modification protein)
- NHP10 (Nhp10p)
- RSC9 (Rsc9p)
- SRB4 (Srb4p)
- STO1 (Sto1p)
